microtubule cytoskeleton
Nakaseomyces glabratus CBS 138, Gene Ontology annotations

The part of the cytoskeleton (the internal framework of a cell) composed of microtubules and associated proteins.

Identifier: GO:0015630
Parent terms: is a cytoskeleton
Child terms with annotated genes: microtubule organizing center (29); spindle (34); microtubule (12); microtubule associated complex (5); cortical microtubule cytoskeleton (3); post-anaphase microtubule array (1)
Aspect: cellular component
Evidence codes: IEA electronic annotation

Genes annotated directly (3):
- CAGL0F04235g: located in, IEA
- CAGL0H09438g: located in, IEA
- CAGL0I07029g: located in, IEA

Further genes annotated to more specific terms (55):
BMH1(B) CAGL0B02497g CAGL0C02453g CAGL0D04394g CAGL0D04620g CAGL0E05720g CAGL0F01397g CAGL0F02123g CAGL0F03091g CAGL0F05467g CAGL0F06391g CAGL0F06963g CAGL0G01144g CAGL0G02233g CAGL0G02805g CAGL0G03047g CAGL0G06358g CAGL0G07359g CAGL0H00891g CAGL0H01639g CAGL0H03553g CAGL0H07073g CAGL0H07535g CAGL0I02464g CAGL0I04422g
CAGL0I08899g CAGL0I09064g CAGL0J01089g CAGL0J05346g CAGL0J06798g CAGL0J08228g CAGL0J08888g CAGL0J11638g CAGL0K05731g CAGL0K06325g CAGL0K07111g CAGL0K08294g CAGL0K08866g CAGL0K08954g CAGL0L03223g CAGL0L04136g CAGL0L04752g CAGL0L06182g CAGL0L09020g CAGL0M02189g CAGL0M07898g CAGL0M10153g CAGL0M11968g CAGL0M13079g CDC48
CKA2 KAR3 TEM1 TUB2 VIK1
